# ceramide catabolic process

Organism: Xenopus tropicalis
Source: Gene Ontology annotations
Aspect: biological process
Evidence codes: IBA biological aspect of ancestor; IEA electronic annotation

The chemical reactions and pathways resulting in the breakdown of ceramides, any N-acetylated sphingoid.

Genes annotated directly (2):
- LOC100494440 (putative neutral ceramidase C): acts upstream of or within, IEA
- asah2 (N-acylsphingosine amidohydrolase (non-lysosomal ceramidase) 2): acts upstream of or within, IEA | involved in, IBA

Genes annotated directly: involved in, IBA (4):
- acer1 (alkaline ceramidase 1)
- acer2 (alkaline ceramidase 2)
- cel (carboxyl ester lipase, gene 1)
- cel.2 (carboxyl ester lipase, gene 2)

Further genes annotated to more specific terms (13):
gba2, LOC108644461, galc, gm2a, LOC116409696, neu3.2, gba1, hexb, neu3, neu1, neu4, neu3.3, glb1l

Identifier: GO:0046514
Synonyms: ceramide breakdown; ceramide catabolism; ceramide degradation
Parent terms: is a ceramide metabolic process; is a sphingolipid catabolic process
Child terms with annotated genes: ganglioside catabolic process (10); glycosylceramide catabolic process (3)
